# PMC6927459 F12

Organism: Homo sapiens
Source: Enrichr library PFOCR Pathways 2023
Set type: genes read from a pathway figure of a published paper
Resource: https://pfocr.wikipathways.org/

Genes (33):
- ADAM10 (ADAM metallopeptidase domain 10)
- ADAM17 (ADAM metallopeptidase domain 17)
- CCL11 (C-C motif chemokine ligand 11)
- CCL18 (C-C motif chemokine ligand 18)
- CCL22 (C-C motif chemokine ligand 22)
- CD80 (CD80 molecule)
- CD86 (CD86 molecule)
- CTLA4 (cytotoxic T-lymphocyte associated protein 4)
- CXCL12 (C-X-C motif chemokine ligand 12)
- IFNG (interferon gamma)
- IL10 (interleukin 10)
- IL13 (interleukin 13)
- IL2 (interleukin 2)
- IL4 (interleukin 4)
- IL6 (interleukin 6)
- LDHA (lactate dehydrogenase A)
- MALL (mal, T cell differentiation protein like)
- MICA (MHC class I polypeptide-related sequence A)
- MICB (MHC class I polypeptide-related sequence B)
- MILL2
- MTOR (mechanistic target of rapamycin kinase)
- PCNA (proliferating cell nuclear antigen)
- POSTN (periostin)
- SERPINE2 (serpin family E member 2)
- SMAD2 (SMAD family member 2)
- SMAD3 (SMAD family member 3)
- SMAD4 (SMAD family member 4)
- SPARC (secreted protein acidic and cysteine rich)
- STAT3 (signal transducer and activator of transcription 3)
- TGFA (transforming growth factor alpha)
- TGFBR1 (transforming growth factor beta receptor 1)
- TIGIT (T cell immunoreceptor with Ig and ITIM domains)
- TLR9 (toll like receptor 9)

Study: PMC6927459
